Organism: Homo sapiens
Source: MSigDB 2026.2.Hs, Human Phenotype Ontology

Members (50):
- ABCD4 (ATP binding cassette subfamily D member 4)
- ACAD8 (acyl-CoA dehydrogenase family member 8)
- ACAD9 (acyl-CoA dehydrogenase family member 9)
- ACADM (acyl-CoA dehydrogenase medium chain)
- ACADS (acyl-CoA dehydrogenase short chain)
- ACADSB (acyl-CoA dehydrogenase short/branched chain)
- ACADVL (acyl-CoA dehydrogenase very long chain)
- ATAD1 (ATPase family AAA domain containing 1)
- COL7A1 (collagen type VII alpha 1 chain)
- COX16 (cytochrome c oxidase assembly factor COX16)
- CPT2 (carnitine palmitoyltransferase 2)
- CTNS (cystinosin, lysosomal cystine transporter)
- DLD (dihydrolipoamide dehydrogenase)
- DNM1L (dynamin 1L)
- EHHADH (enoyl-CoA hydratase and 3-hydroxyacyl CoA dehydrogenase)
- ELFN1 (extracellular leucine rich repeat and fibronectin type III domain containing 1)
- ETHE1 (ETHE1 persulfide dioxygenase)
- FDXR (ferredoxin reductase)
- GATM (glycine amidinotransferase)
- GCDH (glutaryl-CoA dehydrogenase)
- HADH (hydroxyacyl-CoA dehydrogenase)
- HADHA (hydroxyacyl-CoA dehydrogenase trifunctional multienzyme complex subunit alpha)
- HMGCL (3-hydroxy-3-methylglutaryl-CoA lyase)
- IVD (isovaleryl-CoA dehydrogenase)
- LDB3 (LIM domain binding 3)
- LMBRD1 (LMBR1 domain containing 1)
- LYRM7 (LYR motif containing 7)
- MBTPS1 (membrane bound transcription factor peptidase, site 1)
- MCCC1 (methylcrotonyl-CoA carboxylase subunit 1)
- MCCC2 (methylcrotonyl-CoA carboxylase subunit 2)
- MCEE (methylmalonyl-CoA epimerase)
- MLYCD (malonyl-CoA decarboxylase)
- MMAB (metabolism of cobalamin associated B)
- MMACHC (metabolism of cobalamin associated C)
- MMP1 (matrix metallopeptidase 1)
- MT-TE (mitochondrially encoded tRNA glutamic acid)
- NADK2 (NAD kinase 2, mitochondrial)
- NDUFA2 (NADH:ubiquinone oxidoreductase subunit A2)
- NDUFAF6 (NADH:ubiquinone oxidoreductase complex assembly factor 6)
- OBSCN (obscurin, cytoskeletal calmodulin and titin-interacting RhoGEF)
- PEX26 (peroxisomal biogenesis factor 26)
- PGM2L1 (phosphoglucomutase 2 like 1)
- PPFIA3 (PPFI scaffold protein A3)
- SCO1 (synthesis of cytochrome C oxidase 1)
- SLC22A5 (solute carrier family 22 member 5)
- SLC25A20 (solute carrier family 25 member 20)
- SLC34A1 (solute carrier family 34 member 1)
- SLC52A1 (solute carrier family 52 member 1)
- TANGO2 (transport and golgi organization 2 homolog)
- TRMU (tRNA mitochondrial 2-thiouridylase)

Gene list: HP_ABNORMAL_CIRCULATING_FATTY_ACID_ANION_CONCENTRATION
Abnormal circulating fatty acid anion concentration. Any deviation from the normal concentration of fatty acid anion in the blood circulation. []
Exact source: HP:0010966
